palmitoyltransferase activity (GO:0016409)
Drosophila melanogaster, FlyEnrichr library GO Molecular Function 2018

Set type: genes annotated to a Gene Ontology molecular function

Genes (27):
- app (approximated)
- CG10344 (uncharacterized protein)
- CG13029 (uncharacterized protein)
- CG1407 (uncharacterized protein)
- CG17075 (uncharacterized protein)
- CG17195 (uncharacterized protein)
- CG17196 (uncharacterized protein)
- CG17197 (uncharacterized protein)
- CG17198 (uncharacterized protein)
- CG17287 (uncharacterized protein)
- CG18810 (uncharacterized protein)
- CG4483 (uncharacterized protein)
- CG4676 (uncharacterized protein)
- CG4956 (uncharacterized protein)
- CG5196 (uncharacterized protein)
- CG5447 (uncharacterized protein)
- CG5880 (uncharacterized protein)
- CG8314 (uncharacterized protein)
- Charon (charon)
- Dnz1 (DNZDHHC/NEW1 zinc finger protein 11)
- GABPI (beta4GalNAcTB pilot)
- Hip14 (Huntingtin-interacting protein 14)
- Patsas (patsas)
- por (porcupine)
- rasp (rasp)
- Ykt6 (YKT6 v-SNARE)
- Zdhhc8 (Zinc finger DHHC-type containing 8)
